Gene set: PMC5817805 F1
Species: Homo sapiens
Database: Enrichr library PFOCR Pathways 2023
Study: PMC5817805
Set type: genes read from a pathway figure of a published paper
Resource: https://pfocr.wikipathways.org/

Genes (9):
- SIRT1 (sirtuin 1)
- GLI1 (GLI family zinc finger 1)
- JAK2 (Janus kinase 2)
- BCR (BCR activator of RhoGEF and GTPase)
- SMO (smoothened, frizzled class receptor)
- MTOR (mechanistic target of rapamycin kinase)
- GRB2 (growth factor receptor bound protein 2)
- GAB2 (GRB2 associated binding protein 2)
- BCL2 (BCL2 apoptosis regulator)
